Organism: Canis lupus familiaris
Source: Gene Ontology annotations
Aspect: biological process
Evidence codes: IBA biological aspect of ancestor; IEA electronic annotation

Genes annotated directly (1):
- IL9R (interleukin 9 receptor): involved in, IBA

Genes annotated directly: involved in, IEA (6):
- JAK3 (Janus kinase 3)
- IL2RG (interleukin 2 receptor subunit gamma)
- JAK1 (Janus kinase 1)
- STAT3 (signal transducer and activator of transcription 3)
- IL9 (interleukin 9)
- STAT5A (signal transducer and activator of transcription 5A)

GO term: interleukin-9-mediated signaling pathway
The series of molecular signals initiated by interleukin-9 binding to its receptor on the surface of a target cell, and ending with the regulation of a downstream cellular process, e.g. transcription.
Identifier: GO:0038113
Synonyms: IL-9-mediated signaling pathway; interleukin-9-mediated signalling pathway
Parent terms: is a cytokine-mediated signaling pathway; part of cellular response to interleukin-9
